# Abnormal Submandibular Gland Morphology MP:0003793

Organism: Mus musculus
Source: Enrichr library MGI Mammalian Phenotype Level 4 2024
Set type: genes associated with a phenotype
Resource: http://www.informatics.jax.org/

Genes (10):
- E2f1 (E2F transcription factor 1)
- Gnptab (N-acetylglucosamine-1-phosphate transferase, alpha and beta subunits)
- Shh (sonic hedgehog signaling molecule)
- Ccr7 (C-C motif chemokine receptor 7)
- Fas (Fas cell surface death receptor)
- Ret (ret proto-oncogene)
- Rrm2b (ribonucleotide reductase M2 B (TP53 inducible))
- Tfcp2l1 (transcription factor CP2-like 1)
- Pax6 (paired box 6)
- Cftr (CF transmembrane conductance regulator)
